Organism: Bos taurus
Source: Gene Ontology annotations
Aspect: cellular component
Evidence codes: IEA electronic annotation

Genes annotated directly (1):
- COL27A1: part of, IEA

GO term: collagen type XVII trimer
A collagen homotrimer of alpha1(XVII) chains; type XVII collagen triple helices span the plasma membrane and associate with hemidesmosomes and the basal lamina where they bind laminin.
Identifier: GO:0030937
Parent terms: is a transmembrane collagen trimer; is a protein complex involved in cell-matrix adhesion
